nuclear chromosome
Nakaseomyces glabratus CBS 138, Gene Ontology annotations

A chromosome that encodes the nuclear genome and is found in the nucleus of a eukaryotic cell during the cell cycle phases when the nucleus is intact.

Identifier: GO:0000228
Parent terms: is a chromosome; part of nuclear lumen
Child terms with annotated genes: condensed nuclear chromosome (3); Swr1 complex (3); nuclear origin of replication recognition complex (1); nucleolar chromatin (3); Ino80 complex (4); nuclear replication fork (6); Rpd3L-Expanded complex (3); Sin3-type complex (1)
Aspect: cellular component
Evidence codes: IEA electronic annotation

Genes annotated directly: located in, IEA (7):
CAGL0F05797g, CAGL0F08569g, CAGL0H03553g, CAGL0C00473g, CAGL0J01507g, SNF5, CAGL0A00825g

Further genes annotated to more specific terms (21):
ANC1 CAGL0B03707g CAGL0B04609g CAGL0C01485g CAGL0C02629g CAGL0D01716g CAGL0D02244g CAGL0D03080g CAGL0I02222g CAGL0J04180g CAGL0J06512g CAGL0K02431g CAGL0K05731g CAGL0K06941g CAGL0L03410g CAGL0L07348g CAGL0M00990g CAGL0M03201g HOS2 HTZ1 RPD3
